# congenital nonspherocytic hemolytic anemia 7

Organism: Xenopus tropicalis
Source: Alliance of Genome Resources disease annotations
Evidence codes: IEA electronic annotation

An amino acid metabolic disorder and a congenital nonspherocytic hemolytic anemia that is characterized by decreased levels of cellular glutathione and gamma-glutamylcysteine and hemolytic anemia that has material basis in homozygous or compound heterozygous mutation in the GCLC gene on chromosome 6p12.1.

Associated genes (1):
- gclc (glutamate-cysteine ligase, catalytic subunit): implicated via orthology, IEA based on GCLC (Hsa)

Identifier: DOID:0111681
Synonyms: CNSHA7; gamma-glutamylcysteine synthetase deficiency; glutamate-cysteine ligase deficiency; hemolytic anemia due to gamma-glutamylcysteine synthetase deficiency
Parent terms: is a autosomal recessive disease; is a congenital nonspherocytic hemolytic anemia; is a amino acid metabolic disorder
